Organism: Homo sapiens
Source: Harmonizome dataset PFOCR Pathway Figure Associations 2024
Set type: pathway
Association: protein-pathway associations extracted from figures in published literature
Measurement: association by literature curation

Genes (13):
ACVRL1, EMILIN1, ENG, FURIN, MAP3K7, SMAD1, SMAD2, SMAD4, SMAD5, TGFB2, TGFB3, TGFBR1, TGFBR2

Gene set: PMC3073847__F1
TGFB signaling pathway TGFB is secreted in a latent form and activation is mediated by several molecules including furin and emilin (Pathway Figure Optical Character Recognition, )
Study: PMC3073847
Link: https://pfocr.wikipathways.org/figures/PMC3073847__F1.html
